Organism: Homo sapiens
Source: DSigDB
Evidence: PubChem bioassay activity

Targets (3):
- ESR1 (estrogen receptor 1): Potency 2.6603 uM; Potency 16.9301 uM; Ratio Potency (uM) 18.2629 uM
- GAA (alpha glucosidase): Potency 4.4668 uM; Potency 5.0119 uM; Potency 6.3096 uM; Potency 15.8489 uM
- JAK2 (Janus kinase 2)

Compound: acarbose
